Organism: Homo sapiens
Source: ChEA3 tissue library, endocrine glands
Content: genes co-expressed with the factor in samples of this tissue

Co-expressed genes (300):
PDLIM4 LKAAEAR1 TSPO DPPA5P1 IGFBP6 TNFRSF8 RP11-302F12.1 UBE2Q2P11 TRBV7-1 PSMC1P5 CCL17 AC005077.5 KRT19P4 RSPO4 RP11-14N4.1 RP1-63P18.2 HCN4 SYCE1L CCL11 SEC14L2 RASD2 RP4-687K1.2 MTND4LP1 CXCL17 DMP1
AL138706.1 C1QL1 PCNPP5 SPANXN2 LCN6 DAPL1 TMEM92 MFGE8 CEACAM16 OR7E28P RP11-544H14.1 BCL2L10 MTCO3P35 RPE65 DLX3 RP11-60C6.8 RP11-11M20.2 TNFSF12-TNFSF13 COXFA4L2 CPTP CTD-2224J9.4 MTND2P30 TMPRSS6 RP11-864J10.2 S100A6
CTXN1 LOC401913 FAM89B GARIN5A TAX1BP3 SPATA12 PALM RP11-1072C15.1 CCDC85B CHI3L2 B3GALT6 UBE2QL1 CTD-3141N22.1 AC006946.12 PCDHGC3 MGMT ERP27 RNF152P1 RP11-346J10.2 AC012314.1 AC012314.2 AC012314.3 AC012314.4 AC012314.5 AC012314.6
ADRA1B AGPAT2 DRAP1 TOMM20P1 ZNF524 CD164L2 TIMP1 TCF15 S100A1 IRX2-DT UBTD1 ERFE PLCD3 CLIP3 CXADRP2 RP11-1281K21.9 CITED1 EHD2 RP11-447H19.4 ENTPD2 GJB3 PDE9A RP11-529J17.1 PPP1R11P2 ADAM15
TSEN34 CYCSP2 RP11-447E20.1 CLCA2 RP11-317B7.2 RPL27P12 S100A5 IGFALS GS1-115G20.2 ST8SIA2 BNIP3P23 CDCA4P4 C19orf33 OBP2B MUC1 DNLZ PYGB CDC42EP5 AC007387.2 REN SOX17 AC073072.1 RP11-214K3.5 DMRTC2 COX4I2
PPDPF KRT8P49 RP11-34H11.6 DPYSL3 NFKBIL1 INO80B-WBP1 KRT31 TSR3 AC090283.3 CITED4 UCK1 BCL7C GIPC1 FXYD5 RP11-420C9.1 REXO4 NTSR2 GNB2 GGCT CRIP2 RP11-436M15.1 RP11-834C11.12 ZNF579 NUDT14 OR52K3P
TRIR SFTA2 PRKAR1B TNFSF12 RP11-115C21.4 ADAMTS14 SUMO2P14 CFAP184 NEUROG3 REG3G CLDN2 AIP IGFBP4 SF3A2 BRINP1 GNAI2 HYAL2 CNFN PHLDA3 LCE1E C1QTNF5 RP11-674I16.2 LCE1C AGTRAP CNP
NXN NPTXR ETV4 HRAS CST5 ANXA2 SH3GL1 CNN2 LAMC2 MAMLD1 NENF CAMK2N1 AC013286.1 KRT19 AL355480.3 MMP10 PLAU SUGCT RAMP2 TMT1B VASN MATN3 PRSS12 SQOR H3P26
IFNA13 RP11-216M21.4 SIRT6 FGF1 C1orf94 MAF1 AGPS-DT KDELR1 FOXS1 THEM7P SSC5D AC018755.16 P3H3 TMEM98 UBTFL6 SEMA3F CCNA1 NRGN TNFSF18 CCL13 NACC1 KCNF1 TADA3 P4HA2 SLC35C1
S100A10 LPAR5 WNT6 MRPL28 THEM5 CYBA LGALS3 EPYC MMP2 PIK3R2 SUSD2 EFEMP2 GIPC3 UBE2FP1 UNC93B1 GGT5 GSX2 KCNN4 C6orf15 RP11-345J4.6 INHBB RP1-15D7.1 PSAT1P2 RPL23AP90 C2CD4D
MGAT4B ECE1 SOX18 MXRA8 RP11-803B1.2 CTD-2218G20.1 CHST2 IL31 STUB1 RP11-1236K1.8 PGBD3 LIMS2 OR4D10 SDF4 AL132640.1 CAPNS1 TICAM1 FOXE3 UBXN1 QRFPR AC015922.5 CD151 CDH4 RP11-208G20.2 S100A3
S100A4 RPL21P54 RP11-848P1.7 ASCL1 PRSS1 RP11-383J24.2 HGH1 KLK10 RPS28P7 KRT18P23 F8A3 MTNR1B SSBP4 MVP UBALD2 NBL1 RP11-478C6.4 RP11-108A14.2 IGSF8 PHC2 RP11-216L13.16 TGM1 ANGPTL4 CTDNEP1 POM121L4P

Transcription factor: PITX3 (paired like homeodomain 3)
